Organism: Homo sapiens
Source: Probes & Drugs

Targets (29):
- ADRA1A (adrenoceptor alpha 1A): cellular pActivity 6.64
- ADRA2A (adrenoceptor alpha 2A): biochemical pActivity 7.0
- ADRA2B (adrenoceptor alpha 2B): antagonist
- ADRA2C (adrenoceptor alpha 2C): antagonist
- CHRM1 (cholinergic receptor muscarinic 1): cellular pActivity 5.08
- CHRM2 (cholinergic receptor muscarinic 2): biochemical pActivity 6.07
- DRD1 (dopamine receptor D1): biochemical pActivity 7.05
- DRD3 (dopamine receptor D3): biochemical pActivity 6.26
- HTR1A (5-hydroxytryptamine receptor 1A): biochemical pActivity 6.81
- HTR1B (5-hydroxytryptamine receptor 1B): antagonist
- HTR1D (5-hydroxytryptamine receptor 1D): antagonist
- HTR1E (5-hydroxytryptamine receptor 1E): antagonist
- HTR1F (5-hydroxytryptamine receptor 1F): antagonist
- HTR2A (5-hydroxytryptamine receptor 2A): antagonist
- HTR2B (5-hydroxytryptamine receptor 2B): antagonist
- HTR2C (5-hydroxytryptamine receptor 2C): antagonist
- HTR3A (5-hydroxytryptamine receptor 3A): antagonist
- HTR3B (5-hydroxytryptamine receptor 3B): antagonist
- HTR3C (5-hydroxytryptamine receptor 3C): antagonist
- HTR3D (5-hydroxytryptamine receptor 3D): antagonist
- HTR3E (5-hydroxytryptamine receptor 3E): antagonist
- HTR4 (5-hydroxytryptamine receptor 4): antagonist
- HTR6 (5-hydroxytryptamine receptor 6): antagonist
- HTR7 (5-hydroxytryptamine receptor 7): antagonist
- KCNH2 (potassium voltage-gated channel subfamily H member 2): biochemical pActivity 4.89
- OPRM1 (opioid receptor mu 1): biochemical pActivity 4.89
- SLC6A2 (solute carrier family 6 member 2): biochemical pActivity 5.45
- SLC6A3 (solute carrier family 6 member 3): biochemical pActivity 4.62
- SLC6A4 (solute carrier family 6 member 4): biochemical pActivity 5.09

Compound: SETIPTILINE
